Organism: Homo sapiens
Source: Enrichr library MAGNET 2023
Set type: genes differentially expressed in disease samples or models against controls
Resource: https://magnet-winterlab.herokuapp.com/

Genes (127):
- NASP (nuclear autoantigenic sperm protein)
- PNRC1 (proline rich nuclear receptor coactivator 1)
- ITM2A (integral membrane protein 2A)
- PDGFRB (platelet derived growth factor receptor beta)
- PARP1 (poly(ADP-ribose) polymerase 1)
- LRWD1 (leucine rich repeats and WD repeat domain containing 1)
- LRRFIP1 (LRR binding FLII interacting protein 1)
- NHLRC2 (NHL repeat containing 2)
- HOXA7 (homeobox A7)
- SMAD1 (SMAD family member 1)
- TET1 (tet methylcytosine dioxygenase 1)
- UBE2R2 (ubiquitin conjugating enzyme E2 R2)
- HELLS (helicase, lymphoid specific)
- ARHGAP32 (Rho GTPase activating protein 32)
- RBM39 (RNA binding motif protein 39)
- TTC21B (tetratricopeptide repeat domain 21B)
- N4BP3 (NEDD4 binding protein 3)
- SMARCA5 (SNF2 related chromatin remodeling ATPase 5)
- DNMT1 (DNA methyltransferase 1)
- CDK6 (cyclin dependent kinase 6)
- BRD1 (bromodomain containing 1)
- CTNNB1 (catenin beta 1)
- NUDC (nuclear distribution C, dynein complex regulator)
- PAIP2 (poly(A) binding protein interacting protein 2)
- TXNRD1 (thioredoxin reductase 1)
- PPP1R3D (protein phosphatase 1 regulatory subunit 3D)
- AHDC1 (AT-hook DNA binding motif containing 1)
- PTP4A3 (protein tyrosine phosphatase 4A3)
- IMP3 (IMP U3 small nucleolar ribonucleoprotein 3)
- BRD4 (bromodomain containing 4)
- CGGBP1 (CGG triplet repeat binding protein 1)
- CAPRIN1 (cell cycle associated protein 1)
- ARHGAP30 (Rho GTPase activating protein 30)
- KDM3B (lysine demethylase 3B)
- BAMBI (BMP and activin membrane bound inhibitor)
- FRMD4A (FERM domain containing 4A)
- STAT3 (signal transducer and activator of transcription 3)
- BPTF (bromodomain PHD finger transcription factor)
- ZDHHC8 (zDHHC palmitoyltransferase 8)
- LYL1 (LYL1 basic helix-loop-helix family member)
- SMPD4 (sphingomyelin phosphodiesterase 4)
- LMNB1 (lamin B1)
- NCOA6 (nuclear receptor coactivator 6)
- DDX23 (DEAD-box helicase 23)
- NCAPG2 (non-SMC condensin II complex subunit G2)
- MRGPRE (MAS related GPR family member E)
- SMCHD1 (structural maintenance of chromosomes flexible hinge domain containing 1)
- PCP4L1 (Purkinje cell protein 4 like 1)
- CTCF (CCCTC-binding factor)
- ATP2B4 (ATPase plasma membrane Ca2+ transporting 4)
- ADAMTS10 (ADAM metallopeptidase with thrombospondin type 1 motif 10)
- SHMT1 (serine hydroxymethyltransferase 1)
- SMC3 (structural maintenance of chromosomes 3)
- SNORD49B (small nucleolar RNA, C/D box 49B)
- SLAIN1 (SLAIN family member 1)
- SLC30A7 (solute carrier family 30 member 7)
- MCM3 (minichromosome maintenance complex component 3)
- ATP10D (ATPase phospholipid transporting 10D (putative))
- MDH1 (malate dehydrogenase 1)
- HOXA5 (homeobox A5)
- NFIC (nuclear factor I C)
- TMEM97 (transmembrane protein 97)
- BTBD3 (BTB domain containing 3)
- ARID1B (AT-rich interaction domain 1B)
- RRM1 (ribonucleotide reductase catalytic subunit M1)
- CDC37 (cell division cycle 37, HSP90 cochaperone)
- MSI2 (musashi RNA binding protein 2)
- THUMPD1 (THUMP domain 1 NAT10 acetyltransferase adaptor)
- BCLAF1 (BCL2 associated transcription factor 1)
- AGAP2 (ArfGAP with GTPase domain, ankyrin repeat and PH domain 2)
- SF3B2 (splicing factor 3b subunit 2)
- ESPL1 (extra spindle pole bodies like 1, separase)
- TRIM25 (tripartite motif containing 25)
- TTC3 (tetratricopeptide repeat domain 3)
- RBBP6 (RB binding protein 6, ubiquitin ligase)
- ANKRD13A (ankyrin repeat domain 13A)
- EEF1B2 (eukaryotic translation elongation factor 1 beta 2)
- KDM3A (lysine demethylase 3A)
- KIF17 (kinesin family member 17)
- GTF2I (general transcription factor IIi)
- RAPGEF5 (Rap guanine nucleotide exchange factor 5)
- UNG (uracil DNA glycosylase)
- MCTP1 (multiple C2 and transmembrane domain containing 1)
- PIM1 (Pim-1 proto-oncogene, serine/threonine kinase)
- GYPC (glycophorin C (Gerbich blood group))
- FAM117A (family with sequence similarity 117 member A)
- MLEC (malectin)
- SETD1A (SET domain containing 1A, histone lysine methyltransferase)
- ING1 (inhibitor of growth family member 1)
- CD93 (CD93 molecule)
- DDX6 (DEAD-box helicase 6)
- DNAJC2 (DnaJ heat shock protein family (Hsp40) member C2)
- ARGLU1 (arginine and glutamate rich 1)
- SMG6 (SMG6 nonsense mediated mRNA decay factor)
- NCS1 (neuronal calcium sensor 1)
- HOXA9 (homeobox A9)
- PTPRE (protein tyrosine phosphatase receptor type E)
- SPNS2 (SPNS lysolipid transporter 2, sphingosine-1-phosphate)
- PHF13 (PHD finger protein 13)
- FLT3 (fms related receptor tyrosine kinase 3)
- SFMBT1 (Scm like with four mbt domains 1)
- PAICS (phosphoribosylaminoimidazole carboxylase and phosphoribosylaminoimidazolesuccinocarboxamide synthase)
- SESTD1 (SEC14 and spectrin domain containing 1)
- GZMB (granzyme B)
- FNBP1L (formin binding protein 1 like)
- ASXL1 (ASXL transcriptional regulator 1)
- WASF2 (WASP family member 2)
- TNKS2 (tankyrase 2)
- HERC2 (HECT and RLD domain containing E3 ubiquitin protein ligase 2)
- CDCA7 (cell division cycle associated 7)
- SMC1A (structural maintenance of chromosomes 1A)
- EML4 (EMAP like 4)
- TBC1D5 (TBC1 domain family member 5)
- DCAF8 (DDB1 and CUL4 associated factor 8)
- RAD50 (RAD50 double strand break repair protein)
- HDAC5 (histone deacetylase 5)
- IL1R1 (interleukin 1 receptor type 1)
- HNF4A (hepatocyte nuclear factor 4 alpha)
- TCF20 (transcription factor 20)
- PPFIA1 (PPFI scaffold protein A1)
- TOPBP1 (DNA topoisomerase II binding protein 1)
- MARCKSL1 (MARCKS like 1)
- RHBDD2 (rhomboid domain containing 2)
- N4BP2 (NEDD4 binding protein 2)
- AK3 (adenylate kinase 3)
- NINJ1 (ninjurin 1)
- PRRG4 (proline rich and Gla domain 4)

Set: Neutrophil 9 Paul Et Al. 2015
